Organism: Macaca mulatta
Source: Gene Ontology annotations
Aspect: molecular function
Evidence codes: IBA biological aspect of ancestor; IEA electronic annotation

Genes annotated directly (2):
- TRMT61A (tRNA methyltransferase 61A): enables, IEA; IBA
- TRMT61B (tRNA methyltransferase 61B): enables, IEA; IBA

GO term: tRNA (adenine(58)-N1)-methyltransferase activity
Catalysis of the reaction: adenosine(58) in tRNA + S-adenosyl-L-methionine = H+ + N(1)-methyladenosine(58) in tRNA + S-adenosyl-L-homocysteine.
Identifier: GO:0160107
Synonyms: tRNA (adenine(58)-N(1))-methyltransferase activity; tRNA (m(1)A(58)) methyltransferase; tRNA m(1)A(58) methyltransferase
Parent terms: is a tRNA (adenine) methyltransferase activity
